Organism: Caenorhabditis elegans
Source: Gene Ontology annotations
Aspect: molecular function
Evidence codes: IBA biological aspect of ancestor; IEA electronic annotation

Genes annotated directly (1):
- agl-1 (Glycogen debranching enzyme): enables, IEA; IBA

GO term: amylo-alpha-1,6-glucosidase activity
Catalysis of the hydrolysis of (1->6)-alpha-D-glucosidic branch linkages in glycogen phosphorylase limit dextrin. Limit dextrin is the highly branched core that remains after exhaustive treatment of glycogen with glycogen phosphorylase. It is formed because these enzymes cannot hydrolyze the (1->6) glycosidic linkages present.
Identifier: GO:0004135
Synonyms: amylo-1,6-glucosidase activity
Parent terms: is a alpha-glucosidase activity
